# alpha-Hexylcinnamaldehyde

Organism: Homo sapiens
Source: DSigDB
Evidence: PubChem bioassay activity

Targets (1):
- ESR1 (estrogen receptor 1): Potency 34.3762 uM
